# Smooth muscle cell, Blood vessel

Organism: Mus musculus
Source: CellMarker 2.0
Tissue: Blood vessel
Condition: normal

Marker genes (7):
- Acta2 (actin alpha 2, smooth muscle, aorta): experiment (PMID 34478521)
- alpha actin: experiment (PMID 32160132)
- calponin: experiment (PMID 32160132)
- Cnn1 (calponin 1): experiment (PMID 32589721)
- eGFP: experiment (PMID 30923344)
- Myh11 (myosin, heavy polypeptide 11, smooth muscle): experiment (PMID 34478521)
- Srf (serum response factor): experiment (PMID 32589721)

Cell Ontology: CL:0000192
Papers: Author Correction: Single-cell profiling reveals heterogeneity and functional patterning of GPCR expression in the vascular system. Nature communications 2019 (PMID 30923344) | PTH/PTHrP Receptor Signaling Restricts Arterial Fibrosis in Diabetic LDLR -/- Mice by Inhibiting Myocardin-Related Transcription Factor Relays. Circulation research 2020 (PMID 32160132) | Single-cell RNA sequencing reveals cell type- and artery type-specific vascular remodelling in male spontaneously hypertensive rats. Cardiovascular research 2020 (PMID 32589721) | KLF4 (Kruppel-Like Factor 4)-Dependent Perivascular Plasticity Contributes to Adipose Tissue inflammation. Arteriosclerosis, thrombosis, and vascular biology 2020 (PMID 33054397) | Cardiovasc Res. Cardiovascular research 2021 (PMID 34478521)
